GOBP_ENUCLEATE_ERYTHROCYTE_DIFFERENTIATION
Mus musculus, MSigDB 2026.2.Mm, GO biological process

enucleate erythrocyte differentiation

Exact source: GO:0043353

Members (17):
Sp3, Trim58, Tspo2, Rb1, Rac1, Id2, Plek2, Med1, Bloodlinc, Maea, Rac2, Mb, Sp1, Hdac6, Cebpg, Nemp1, Diaph3
